Organism: Rattus norvegicus
Source: miEAA, miRTarBase mature

microRNAs (1):
rno-miR-125b-5p

microRNA set: Cyp24a1
